Organism: Mus musculus
Source: miEAA, miRPathDB GO Molecular function mature

microRNAs (1):
mmu-miR-3093-5p

microRNA set: nucleoside binding
